Compounds and their targets, DGIdb
Organism: Homo sapiens

THIDIAZURON: AR (DTC)
PENCYCURON: AR (DTC)
PARAOXON: AR (DTC)
NSC-747259: AR (DTC)
PROCYMIDONE: AR (DTC)
ACLARUBICIN HYDROCHLORIDE: AR (DTC)
ANDROSTENEDIOL: AR (DTC)
DEXAMETHASONE DIPROPIONATE: AR (DTC)
AFLOQUALONE: AR (DTC)
DICHLOFLUANID: AR (DTC)
TETRACONAZOLE: AR (DTC)
BROMEBRIC ACID: AR (DTC)
INDOXACARB: AR (DTC)
BMS-564929: AR (DTC)
DIDECYLDIMETHYLAMMONIUM CHLORIDE: AR (DTC)
1-ETHYLPYRIDINIUM IODIDE: AR (DTC)
GNF-PF-5233: AR (DTC)
SPIRADOLINE: AR (DTC)
CYCLANDELATE: AR (DTC)
NITRALIN: AR (DTC)
(R)-DIHYDRONIPHATENONE B: AR (DTC)
BUTONATE: AR (DTC)
OXYPHENISATIN: AR (DTC)
RO-0505082: AR (DTC)
LULICONAZOLE: AR (DTC)
RIFAMYCIN SODIUM: AR (DTC)
NAPROPAMIDE: AR (DTC)
FANETIZOLE: AR (DTC)
DICHLOROXYLENOL: AR (DTC)
PYRVINIUM PAMOATE: AR (DTC)
PERBROMOBENZENE: AR (DTC)
DARBUFELONE MESYLATE: AR (DTC)
SODIUM DIMETHYLCARBAMODITHIOATE: AR (DTC)
(R)-BICALUTAMIDE: AR (DTC)
CHLOROBENZILATE: AR (DTC)
EPITESTOSTERONE: AR (DTC)
FURFURAL: AR (DTC)
METHENOLONE ENANTHATE: AR (DTC)
VALNEMULIN: AR (DTC)
SORBIC ACID: AR (DTC)
